Organism: Homo sapiens
Source: Harmonizome dataset HMDB Metabolites of Enzymes
Set type: metabolite
Association: protein-metabolite associations by manual literature curation
Measurement: association by literature curation

Genes (34):
APOA1 APOA4 APOA5 APOB APOC3 APOE CD36 CEL CES1 CETP CPT1A CPT1B CPT2 DGAT1 DGAT2 LIPA LIPC LIPE LIPF LIPG LPL MGLL MOGAT1 MOGAT2 MOGAT3
MTTP P4HB PLB1 PNLIP PNLIPRP1 PNLIPRP2 PNPLA3 PNPLA4 SLC27A1

Set: TG(16:0/20:2n6/20:2n6)
Link: http://www.hmdb.ca/metabolites/HMDB44320
